Organism: Homo sapiens
Source: Enrichr library Rare Diseases GeneRIF ARCHS4 Predictions
Set type: genes associated with a disease
Resource: https://www.ncbi.nlm.nih.gov/gene/about-generif

Genes (200):
RCC2, CSE1L, EIF3A, ICMT, EXO1, SSRP1, WDHD1, NUP153, CDCA5, EPRS1, NCAPD2, KIF23, SUPT16H, PAICS, HEATR1, MDN1, MELK, HNRNPU, ILF3, CCT7, SMC4, KIF14, NSD2, MCM2, ANAPC1,
RFWD3, RAD54L, FOXM1, STIP1, TPX2, UBR5, SHCBP1, ALYREF, HSPA9, DHX15, UHRF1, LARP1, NCAPH, TOPBP1, HUWE1, FANCI, CKAP5, NCAPD3, SERBP1, RANBP2, LRRC59, ASCC3, CDC6, G3BP1, RACGAP1,
MTHFD1, RFC3, MKI67, CCT5, PRPF8, TCF3, RRM2, SMARCC1, POLA1, BUB1, TSR1, ARHGAP11A, HNRNPAB, XPO5, TRRAP, CHAF1A, SNRNP200, ATAD2, XPO1, ANLN, CAPRIN1, BUB1B, NONO, DEPDC1, CHD4,
NCAPG2, BLTP2, PFAS, LRPPRC, RCC1, ORC1, HCFC1, MYBBP1A, RRP1B, TIMELESS, INCENP, EEF2, UTP20, MTOR, IARS1, IQGAP3, RIF1, NUP155, PLK4, ABCE1, CCT3, GART, XRCC5, CCNF, SMC1A,
BAZ1B, RBM12, HNRNPF, MCM10, NUP205, PARP1, HSPD1, KIF4A, NOP14, VARS1, KIFC1, ASPM, XPOT, DDX21, NAA50, ACLY, DDX11, TCF19, URB1, PTBP1, LMNB2, LMNB1, TRIM28, EIF4G1, GINS1,
ETF1, CDC25A, URB2, TNPO1, GCN1, UGGT1, IPO5, SRPK1, CIP2A, KIF2C, CDC45, ICE1, PRC1, E2F1, DHX9, GTF3C1, TOP2A, TMPO, TARS1, MYBL2, GMPS, AHCY, SYNCRIP, DHFR, HNRNPL,
UBA2, MCM7, RRM1, TPR, CCNA2, KNTC1, KHSRP, TICRR, NSD1, NCAPG, MCM5, DHX37, HNRNPA2B1, NUP188, PDCD11, EIF3B, KPNB1, SPAG5, TFDP1, SRSF1, KIF11, CAD, PRKDC, CNOT1, SFPQ,
ECT2, TASOR2, CLTC, NEMP1, MCM4, NDC1, EIF4B, POLE, KIF20A, PANK3, DDB1, SF3B3, MASTL, DTL, NUP98, ESPL1, KIF15, HASPIN, MCM3, CTPS1, UBR4, HNRNPC, PCNA, IPO7, NSUN2

Gene set: Colorectal cancer childhood
